Organism: Mus musculus
Source: Gene Ontology annotations
Aspect: biological process
Evidence codes: IBA biological aspect of ancestor; IDA direct assay; IEA electronic annotation; ISO sequence orthology; TAS traceable author statement

Genes annotated directly (3):
- Paox (polyamine oxidase (exo-N4-amino)): involved in, ISO; IEA
- Sat1: acts upstream of or within, TAS PMID:12141946
- Smox: acts upstream of or within, IDA PMID:12141946 | involved in, IBA; IEA; ISO

GO term: spermine catabolic process
The chemical reactions and pathways resulting in the breakdown of spermine, a polybasic amine found in human sperm, in ribosomes and in some viruses and involved in nucleic acid packaging.
Identifier: GO:0046208
Synonyms: spermine breakdown; spermine catabolism; spermine degradation
Parent terms: is a polyamine catabolic process; is a spermine metabolic process
